Set: Abnormal Fatty Acids Level MP:0005280
Species: Mus musculus
Database: Enrichr library MGI Mammalian Phenotype Level 4 2024
Set type: genes associated with a phenotype
Resource: http://www.informatics.jax.org/

Genes (14):
- Agpat2 (1-acylglycerol-3-phosphate O-acyltransferase 2)
- Cyp4v3 (cytochrome P450, family 4, subfamily v, polypeptide 3)
- Elovl4 (ELOVL fatty acid elongase 4)
- Elovl6 (ELOVL fatty acid elongase 6)
- Gpam (glycerol-3-phosphate acyltransferase, mitochondrial)
- Hadh (hydroxyacyl-Coenzyme A dehydrogenase)
- Lipe (lipase E, hormone sensitive type)
- Lrp6 (low density lipoprotein receptor-related protein 6)
- Mmut (methylmalonyl-Coenzyme A mutase)
- Cd36 (CD36 molecule)
- Slc20a1 (solute carrier family 20, member 1)
- Slc27a1 (solute carrier family 27 (fatty acid transporter), member 1)
- Tlr4 (toll-like receptor 4)
- Tmlhe (trimethyllysine hydroxylase, epsilon)
